Organism: Homo sapiens
Source: KEA3, Cheng.PPI library
Content: binding partners compiled by Cheng and colleagues

Interacting proteins (29):
- BCR (BCR activator of RhoGEF and GTPase)
- BECN1 (beclin 1)
- CD28 (CD28 molecule)
- CD37 (CD37 molecule)
- EPHA8 (EPH receptor A8)
- GAB1 (GRB2 associated binding protein 1)
- GABARAPL1 (GABA type A receptor associated protein like 1)
- GRB2 (growth factor receptor bound protein 2)
- GRK2 (G protein-coupled receptor kinase 2)
- GSN (gelsolin)
- HRAS (HRas proto-oncogene, GTPase)
- IL6ST (interleukin 6 cytokine family signal transducer)
- KIT (KIT proto-oncogene, receptor tyrosine kinase)
- KRAS (KRas proto-oncogene, GTPase)
- LYN (LYN proto-oncogene, Src family tyrosine kinase)
- NOTCH1 (notch receptor 1)
- NRAS (NRAS proto-oncogene, GTPase)
- PDE3B (phosphodiesterase 3B)
- PIK3CD (phosphatidylinositol-4,5-bisphosphate 3-kinase catalytic subunit delta)
- PIK3R5 (phosphoinositide-3-kinase regulatory subunit 5)
- PRMT7 (protein arginine methyltransferase 7)
- PTPN11 (protein tyrosine phosphatase non-receptor type 11)
- SEC14L2 (SEC14 like lipid binding 2)
- SET (SET nuclear proto-oncogene)
- SMPD2 (sphingomyelin phosphodiesterase 2)
- TPM2 (tropomyosin 2)
- USP45 (ubiquitin specific peptidase 45)
- UTRN (utrophin)
- ZNF282 (zinc finger protein 282)

Kinase: PIK3CG (phosphatidylinositol-4,5-bisphosphate 3-kinase catalytic subunit gamma)
